Organism: Homo sapiens
Source: Harmonizome dataset GWASdb SNP-Phenotype Associations
Set type: phenotype
Association: gene-phenotype associations by manual GWAS curation
Measurement: genetic association by data aggregation from genome-wide association and other genetic association studies

Genes (160):
BARD1, TERT, CASC15, CDKN2B-AS1, LMO1, CDKN2B, MLLT10, SLC25A24, RTEL1, HACE1, PHLDB1, LRP1B, HSD17B12, KIF26B, DGKI, SHANK2, MGMT, LIN28B, SMYD3, SLC24A3, SLC35A3, EGFR, DBT, RSRC1, TRAF5,
CPZ, XPO4, DDX4, ACOT11, SSBP2, IKZF1, PLA2G4A, MIR205HG, CALCOCO2, IL31RA, KAZN, DNAH7, LRRC69, TIAM1, ABCA12, APBA2, USP10, KAT2B, LINC00189, DCC, SVBP, ABCC1, FARP1, CACNA1C, RLF,
MORC3, OGFRL1, FRMD8, PCSK6, IQSEC3, ITPR2, STIM2, PLD5, SLC39A10, MAN1B1, LOC146513, SHROOM3, ZMYND15, TTYH1, SLC71A1, LOC100507195, DRD1, TRMT13, SPHKAP, BTNL2, JARID2, STK4, ALKBH6, PEX14, SASS6,
DOCK1, RPRD2, CLIP3, NXPH1, SRGAP1, NR5A2, SKIC2, PNLIP, SCARB1, SLC22A4, PTPRO, GLCCI1, PAQR5, GPA33, ADARB2, AIFM2, SP100, ATF6, NRSN1, NKAIN3, UGT1A10, GTSF1, RNF168, IRF4, FAM13A,
DPH6, TOX, MRPL23, FOXP1, SH3YL1, ARHGEF10, OR2M7, ABCC13, SLC67A1-AS, MAMDC2, LOC285768, LEPR, DDAH1, SDK1, KCTD10, MED13L, PPA2, PARD3B, KCNK10, MMAB, ANKAR, SLC38A9, UBE3B, ARHGAP26, DLG2,
PRKN, GNAI1, NUDT3, PITPNM3, DOCK5, CDH23, TTLL6, TMEM222, CEP128, SFTA3, DAB1, PKHD1, PMS1, VWA3B, DLGAP1, GABRB1, AADACL3, SRBD1, PLSCR3, ARID1A, INSC, MSRA, EXT1, SPP2, LOXHD1,
MARCHF1, MTHFR, SLIT3, MVK, MROH2A, RAI1, MTUS1, ADGRB3, SASH1, ONECUT2

Gene set: neoplasm of the central nervous system
A neoplasm of the central nervous system. (Human Phenotype Ontology, HP_0100006)
Link: http://jjwanglab.org/gwasdb/gwasdb2/gwasdb2/go_trait/HP:0100006
